microRNA set: R3HDM2
Species: Homo sapiens
Database: miEAA, NPInter mature

microRNAs (55):
- hsa-miR-199a-3p
- hsa-miR-3121-3p
- hsa-miR-600
- hsa-miR-577
- hsa-miR-1257
- hsa-miR-3144-3p
- hsa-miR-32-3p
- hsa-miR-3163
- hsa-miR-551b-3p
- hsa-miR-1912-3p
- hsa-miR-128-3p
- hsa-miR-548d-3p
- hsa-miR-548x-3p
- hsa-miR-141-3p
- hsa-miR-570-3p
- hsa-miR-548o-3p
- hsa-miR-542-3p
- hsa-miR-3065-3p
- hsa-miR-3174
- hsa-miR-3145-3p
- hsa-miR-138-2-3p
- hsa-miR-634
- hsa-miR-30e-3p
- hsa-miR-513a-3p
- hsa-miR-10b-3p
- hsa-miR-7-2-3p
- hsa-miR-27a-3p
- hsa-miR-548p
- hsa-miR-452-3p
- hsa-miR-30a-3p
- hsa-miR-27b-3p
- hsa-miR-200a-3p
- hsa-miR-7-1-3p
- hsa-miR-4282
- hsa-miR-205-3p
- hsa-miR-139-3p
- hsa-miR-5688
- hsa-miR-3120-3p
- hsa-miR-1290
- hsa-miR-545-3p
- hsa-miR-3130-3p
- hsa-miR-338-3p
- hsa-miR-512-3p
- hsa-miR-582-3p
- hsa-miR-361-3p
- hsa-miR-941
- hsa-miR-183-3p
- hsa-miR-4276
- hsa-miR-186-3p
- hsa-miR-561-3p
- hsa-miR-199b-3p
- hsa-miR-1323
- hsa-miR-495-3p
- hsa-miR-1825
- hsa-miR-125b-5p
